# neuron projection development

Organism: Xenopus tropicalis
Source: Gene Ontology annotations
Aspect: biological process
Evidence codes: IBA biological aspect of ancestor; IEA electronic annotation; ISS sequence or structural similarity

The process whose specific outcome is the progression of a neuron projection over time, from its formation to the mature structure. A neuron projection is any process extending from a neural cell, such as axons or dendrites (collectively called neurites).

Genes annotated directly: acts upstream of or within, ISS (4):
- bicdl1 (BICD family like cargo adaptor 1)
- bloc1s1 (biogenesis of lysosomal organelles complex 1 subunit 1)
- bloc1s2 (biogenesis of lysosomal organelles complex-1, subunit 2)
- flrt3 (fibronectin leucine rich transmembrane protein 3)

Genes annotated directly: acts upstream of or within, IEA (5):
- camsap1 (calmodulin regulated spectrin associated protein 1)
- camsap2 (calmodulin regulated spectrin associated protein family member 2)
- camsap3 (calmodulin regulated spectrin associated protein family member 3)
- lamb4 (laminin subunit beta 4)
- XB5969698 (provisional ortholog of laminin subunit beta 4)

Genes annotated directly: involved in, IBA (37):
adcyap1 artn atxn10 cdk16 cdnf dtnbp1 fat1 fat3 fbxl7 fry fryl gdnf gprin1 gprin2 LOC101732936 lonrf2 lyn manf map2 map4 mapt nrtn ppp1r9a ppp1r9al ppp1r9b
pspn ptprg ptprz1 rb1 stmn1 stmn2 stmn3 stmn4 tnc tnxb vapa zfyve27

Further genes annotated to more specific terms (266):
LOC108645398 slitrk1 efna2 ptpro atoh7 usp33 mink1 efnb1 LOC101734770 chl1 nfasc ntng1 LOC108645269 ephb1 LOC116406971 LOC116406965 dbnl efna1 dock7 tenm4 efna4 ankrd16 nrcam epha3 ark2c
vasp spg11 LOC100496269 ssna1 olig2 LOC100495971 cntn1 nrn1 sema4d aplp2 ntng2 LOC116410878 cyfip2 ngf bhlha15 LOC116406969 LOC116407992 nckap1l tenm3 neurod6 ankrd27 crb1 plp1 nrn1l btbd3
unc5b LOC116412384 LOC100494394 tenm2 LOC116406968 efnb3 whrn nrp1 LOC116409704 plxna4 efnb2 LOC116406964 cyfip1 map1a plxna1 LOC108645634 scarf1 sema4c cspg5 myo16 LOC100490567 bhlhe23 ppp1r12a tenm1 map1b
LOC116406972 LOC101733778 LOC116406967 app LOC116406975 sema3c sema4a qars1 LOC101730936 actg1 nefh chn1 dbn1 ankrd55 myot unc5a ephb3 tnik LOC100498128 efna3 plppr4 dcc sema3a unc5d sema3b
efna5 nptx1 lama5 LOC116408051 ntn4 nptn sema6d lamb3 LOC101733330 LOC100487727 LOC116408021 LOC116408223 boc sema7a olig3 mcf2 sdc2 LOC101733468 aplp1 dock10 LOC116408587 LOC116407991 tmem108 zdhhc17 epha4
rac3 unc5c robo1 slitrk5 nrp2 sema3f LOC116406966 LOC116412251 ntf4 ventx2.2 ush1c cntn2 neurog1 isl2 draxin ulk2 LOC116409475 stk35 sema6a LOC108648112 LOC100494929 ryk nyap1 LOC116411657 notch3
LOC116411656 LOC100486032 slc39a12 LOC101732101 neurog3 ntn1 LOC101732166 map1s lamb1 nrk LOC101735228 olig4 evl sema3e ppip5k1 spast epha8 sema6c LOC116409467 neurod1 slit3 epha5 zpr1 cdk5r1 LOC116406970
notch1 slitrk4 ctnnd2 cdk5 pacsin1 kifbp neo1 arhgef25 LOC108645372 ephb2 LOC116412310 shtn1 epha7 olig1 enah impact bhlhe22 lamc2 LOC101730221 bsg sptbn4 mycbp2 l1cam LOC116406651 sema4b
crtac1 smo LOC116410493 ppp1r12c slit2 ift88 nyap2 sdk2 neurog2 LOC101732328 abitram cntnap1 nexn LOC100488704 nckap1 gpm6b sema3d slit1 LOC108645842 atoh1 foxb1 llph dchs2 LOC116411592 sema5b
pak1 epha6 map6 bdnf dscaml1 lama1 neurod2 cdk5r2 LOC101732794 cntn5 slitrk2 LOC116411660 XB22169588 myo10.2 ctnna2 pdzd7 cntn4 bmp7 sema6b ephb4 dclk1 epha2 LOC100493985 mnx1 LOC108645249
LOC105947043 LOC116410899 dag1 ulk1 gas7 slitrk3 slitrk6 LOC116411572 LOC116411710 map4k4 LOC108645698 lama3 LOC116410387 celsr2 sema3fl neurod4

Identifier: GO:0031175
Parent terms: is a plasma membrane bounded cell projection organization; part of neuron development
Child terms with annotated genes: dendrite development (14); neuron projection regeneration (1); neuron projection morphogenesis (241); inner ear receptor cell stereocilium organization (4); dendritic spine morphogenesis (2); axon development (165); neuron projection guidance (107); neuron projection fasciculation (1)
